Gene set: Outer_hair_cell
Species: Homo sapiens
Database: Enrichr library Jensen TISSUES
Set type: genes or proteins expressed in a tissue or cell type
Resource: http://tissues.jensenlab.org/

Genes (37):
- ATOH1 (atonal bHLH transcription factor 1)
- ATP2B2 (ATPase plasma membrane Ca2+ transporting 2)
- CALB1 (calbindin 1)
- CALM1 (calmodulin 1)
- CALM2 (calmodulin 2)
- CALM3 (calmodulin 3)
- CDH23 (cadherin related 23)
- CEACAM16 (CEA cell adhesion molecule 16, tectorial membrane component)
- CUEDC1 (CUE domain containing 1)
- ELMOD1 (ELMO domain containing 1)
- GSDME (gasdermin E)
- KCNQ4 (potassium voltage-gated channel subfamily Q member 4)
- KCNQ5 (potassium voltage-gated channel subfamily Q member 5)
- MCOLN3 (mucolipin TRP cation channel 3)
- MYO15A (myosin XVA)
- MYO7A (myosin VIIA)
- OCM (oncomodulin)
- OTOA (otoancorin)
- OTOGL (otogelin like)
- PCDH15 (protocadherin related 15)
- PLBD1 (phospholipase B domain containing 1)
- POU4F3 (POU class 4 homeobox 3)
- SFSWAP (splicing factor SWAP)
- SLC26A2 (solute carrier family 26 member 2)
- SLC26A4 (solute carrier family 26 member 4)
- SLC26A5 (solute carrier family 26 member 5)
- SLC7A14 (solute carrier family 7 member 14)
- SYP (synaptophysin)
- TMC1 (transmembrane channel like 1)
- TMC2 (transmembrane channel like 2)
- TMC3 (transmembrane channel like 3)
- TPRN (taperin)
- TRPC3 (transient receptor potential cation channel subfamily C member 3)
- USH1C (USH1 protein network component harmonin)
- USP53 (ubiquitin specific peptidase 53)
- WHRN (whirlin)
- XK (X-linked Kx blood group antigen, Kell and VPS13A binding protein)
